Organism: Homo sapiens
Source: Blood transcription modules (Li and others, 2014)

Genes (12):
IRF7, DDX60, HERC5, PLSCR1, PARP9, IFITM1, USP18, STAT1, TAP1, IFIT1, IFIH1, RSAD2

Module: type I interferon response (M127)
